phosphatidic acid transfer activity
Danio rerio, Gene Ontology annotations

Removes a phosphatidic acid from a membrane or a monolayer lipid particle, transports it through the aqueous phase while protected in a hydrophobic pocket, and brings it to an acceptor membrane or lipid particle. Phosphatidic acid refers to a glycophospholipids with, in general, a saturated fatty acid bonded to carbon-1, an unsaturated fatty acid bonded to carbon-2, and a phosphate group bonded to carbon-3.

Identifier: GO:1990050
Synonyms: intermembrane PA transfer activity; phosphatidic acid carrier activity
Parent terms: is a phospholipid transfer activity
Aspect: molecular function
Evidence codes: IBA biological aspect of ancestor

Genes annotated directly (2):
- prelid3a (PRELI domain containing 3A): enables, IBA
- triap1 (TP53 regulated inhibitor of apoptosis 1): contributes to, IBA
